congenital nonspherocytic hemolytic anemia 2
Danio rerio, Alliance of Genome Resources disease annotations

A congenital nonspherocytic hemolytic anemia that has material basis in homozygous or compound heterozygous mutation in the PKLR gene on chromosome 1q22.

Identifier: DOID:0111077
Synonyms: CNSHA2; hemolytic anemia due to red cell pyruvate kinase deficiency; PK deficiency; pyruvate kinase deficiency; pyruvate kinase deficiency of erythrocyte; pyruvate kinase deficiency of red cells
Parent terms: is a autosomal recessive disease; is a congenital nonspherocytic hemolytic anemia; is a Pyruvate Metabolism, Inborn Errors
Evidence codes: IEA electronic annotation

Associated genes (1):
- pklr (pyruvate kinase L/R): implicated via orthology, IEA based on PKLR (Hsa), Pklr (Mmu)
